GO term: negative regulation of mitochondrial fission
Species: Macaca mulatta
Database: Gene Ontology annotations
Description: Any process that decreases the rate, frequency or extent of mitochondrial fission. Mitochondrial fission is the division of a mitochondrion within a cell to form two or more separate mitochondrial compartments.
Identifier: GO:0090258
Synonyms: negative regulation of mitochondrial division
Parent terms: is a negative regulation of organelle organization; is a negative regulation of developmental process; is a regulation of mitochondrial fission
Regulates: negatively regulates mitochondrial fission
Aspect: biological process
Evidence codes: IEA electronic annotation

Genes annotated directly (1):
- PINK1 (PTEN induced kinase 1): involved in, IEA
